Relations of Saccharomyces cerevisiae CHD1 in curated interaction databases, through Pathway Commons

CHD1 interacts with ADA2 (BioGRID) [PMID 15647753]; CCR4 (BioGRID) [PMID 29158339]; CDC73 (IntAct/BioGRID) [PMID 16429126, 29019976]; CTR9 (IntAct/BioGRID) [PMID 16429126, 29019976]; DSN1 (BioGRID) [PMID 21107429]; ELF1 (IntAct) [PMID 16554755]; HAP2 (IntAct) [PMID 21179020]; LEO1 (IntAct/BioGRID) [PMID 16429126, 29019976]; NRG1 (IntAct) [PMID 16554755]; PAF1 (IntAct/BioGRID) [PMID 16429126, 29019976]; RPF2 (IntAct/BioGRID) [PMID 16554755]; RPL3 (IntAct) [PMID 16429126]; RRP8 (IntAct) [PMID 16429126]; RTF1 (IntAct/BioGRID) [PMID 12682017, 16429126, 17576814, 29019976]; SGF29 (BioGRID) [PMID 15647753]; SSA1 (IntAct) [PMID 19536198]; SSA2 (IntAct) [PMID 19536198]; TAF10 (BioGRID) [PMID 15647753]; TAF12 (BioGRID) [PMID 15647753]; TAF5 (BioGRID) [PMID 15647753]; TAF6 (BioGRID) [PMID 15647753]; TAF9 (BioGRID) [PMID 15647753]; TRA1 (IntAct/BioGRID) [PMID 15647753, 16429126].
CHD1 is in a complex with ADA2 (IntAct) [PMID 10422263, 12186975, 14681455, 14718168, 15260971, 15647753 and 1 more]; SGF29 (IntAct) [PMID 10422263, 12186975, 14681455, 14718168, 15260971, 15647753]; TAF10 (IntAct) [PMID 10422263, 12186975, 14681455, 14718168, 15260971, 15647753 and 1 more]; TAF12 (IntAct) [PMID 10422263, 12186975, 14681455, 14718168, 15260971, 15647753 and 1 more]; TAF5 (IntAct) [PMID 10422263, 12186975, 14681455, 14718168, 15260971, 15647753 and 1 more]; TAF6 (IntAct) [PMID 10422263, 12186975, 14681455, 14718168, 15260971, 15647753 and 1 more]; TAF9 (IntAct) [PMID 10422263, 12186975, 14681455, 14718168, 15260971, 15647753 and 1 more]; TRA1 (IntAct) [PMID 10422263, 12186975, 14681455, 14718168, 15260971, 15647753 and 1 more].